Drugs and their targets in the Therapeutic Target Database (DSigDB)
Organism: Homo sapiens

CHEMBL745: inhibitor of PTGS1
ZINC00250026: inhibitor of PTGS1
CHEMBL561959: inhibitor of PTGS1
CHEMBL471171: inhibitor of PTGS1
CHEMBL8415: inhibitor of PTGS1
CHEMBL406989: inhibitor of PTGS1
CHEMBL224122: inhibitor of PTGS1
O-acetyl-L-serine: inhibitor of PTGS1
CHEMBL473946: inhibitor of PTGS1
Ly 71130: inhibitor of PTGS1
BALSALAZIDE: inhibitor of PTGS1; drug s of PTGS1
CHEMBL144920: inhibitor of PTGS1
SC-560: inhibitor of PTGS1
Phenidone: inhibitor of PTGS1, ALOX5
Resveratrol Potassium4,-Sulfate: inhibitor of PTGS1, NOS2
CHEMBL92154: inhibitor of PTGS1, PTGS2
Oxametacin: inhibitor of PTGS1, PTGS2
CHEMBL287919: inhibitor of PTGS1, PTGS2
Prifelone: inhibitor of PTGS1, PTGS2
BW755C: inhibitor of PTGS1, PTGS2, ALOX5
NSC-27236: inhibitor of PTGS2
Arundic acid: agonist of ADRB3; inhibitor of PTGS2; drug s of PTGS2
niflumic acid: inhibitor of PTGS2; drug s of PTGS2
CHEMBL352174: inhibitor of PTGS2
AC1NQWGT: inhibitor of PTGS2; drug s of PTGS2
CHEMBL159315: inhibitor of PTGS2
diflunisal: inhibitor of PTGS2; drug s of PTGS2
meloxicam: inhibitor of PTGS2; drug s of PTGS2
N-(2-Phenylethyl)indomethacin Amide: inhibitor of PTGS2
Deoxyfuconojirimycin: inhibitor of PTGS2
ketoprofen: inhibitor of PTGS2; drug s of PTGS2
2'-Hydroxychalcone: inhibitor of PTGS2
phenylbutazone: inhibitor of PTGS2; drug s of PTGS2
Valdecoxib: inhibitor of PTGS2; drug s of PTGS2
Etoricoxib: inhibitor of PTGS2; drug s of PTGS2
piroxicam: inhibitor of PTGS2; drug s of PTGS2
Firocoxib: inhibitor of PTGS2
mefenamic acid: inhibitor of PTGS2; drug s of PTGS2
Nectamazin C: inhibitor of PTGS2
rofecoxib: inhibitor of PTGS2; drug s of PTGS2
